Organism: Caenorhabditis elegans
Source: WormEnrichr library GO Biological Process AutoRIF Predicted zscore
Set type: genes predicted for the term from their co-expression with genes already linked to it

Genes (200):
msh-6 hda-6 ani-1 R11D1.1 mbtr-1 kle-2 cdc-5L T04H1.5 B0205.1 H04D03.2 hel-1 W03C9.2 mrg-1 C16C8.12 rae-1 dsb-2 him-1 lin-35 smc-6 ints-11 nse-1 htp-3 npp-10 cdc-25.1 gei-6
unc-59 aap-1 psf-3 tipn-1 polq-1 tim-1 hrpf-2 shq-1 cku-70 icp-1 nfi-1 plk-1 ssup-72 cpg-4 msh-5 fbxa-206 mre-11 lex-1 mip-2 T05F1.2 cep-1 trul-1 dscc-1 set-5 smgl-2
rfc-1 set-24 rmh-1 lin-54 eelo-1 swsn-7 sas-5 ced-9 crn-1 hsr-9 rad-51 dcr-1 zen-4 sin-3 thoc-2 lin-65 B0001.2 efl-1 cdk-1 orc-4 brc-1 rif-1.1 C49F5.6 swsn-2.2 isw-1
ztf-1 rrf-3 nop-1 citk-2 smc-4 jhdm-1 cdl-1 exo-1 orc-1 scc-3 apc-1 cyk-4 D2030.8 hira-1 sgo-1 Y50D4A.1 hrpk-2 mut-7 C50B6.3 hcp-4 bath-2 T24D1.2 Y39B6A.43 nefr-1 ari-1.4
Y37H2A.18 rad-54.L2 fsn-1 clk-2 duo-3 chk-1 dog-1 sas-6 F13A7.14 rsa-2 rtel-1 nyn-2 ctf-4 ani-2 F55A11.4 Y119C1A.1 T13F2.6 mes-3 fcd-2 nrde-1 sna-2 brf-1 eri-1 R06C7.2 C28A5.1
pole-1 knl-2 R119.1 wee-1.3 tost-1 Y37E11AL.3 klp-19 scc-1 mcm-7 usp-48 ztf-8 F44E2.7 pola-1 C34C12.2 glp-1 Y34D9A.3 C08H9.16 act-2 snpc-4 set-14 fem-3 pig-1 hcp-6 mcm-10 gon-4
C16C8.16 dom-3 vrk-1 C08F8.3 gld-3 rpap-2 rad-50 C50F2.2 cogc-8 ztf-18 mog-7 ints-4 orc-5 pold-2 mes-4 F57C9.4 swsn-6 spd-2 clsp-1 mys-1 tag-65 T26A5.2 drsh-1 W09D6.1 wapl-1
F52C6.3 K08F9.4 T07F8.4 ccep-97 dna-2 rfc-3 tdpt-1 ythc-2 smc-5 fan-1 rpb-3 skp-1 cyb-1 ints-9 rcor-1 set-21 inx-14 athp-2 ints-7 secs-1 madf-6 T28A8.6 bmk-1 bath-30 dnsn-1

Gene set: protein modification by small protein removal (GO:0070646)
